Organism: Xenopus tropicalis
Source: Alliance of Genome Resources disease annotations
Evidence codes: IEA electronic annotation

Associated genes (1):
- braf (B-Raf proto-oncogene, serine/threonine kinase): implicated via orthology, IEA based on BRAF (Hsa)

Disease: Noonan syndrome with multiple lentigines 3
A Noonan syndrome with multiple lentigines that has material basis in heterozygous mutation in the BRAF gene on chromosome 7q34.
Identifier: DOID:0080550
Synonyms: LEOPARD syndrome 3; LPRD3
Parent terms: is a Noonan syndrome with multiple lentigines
